UDP-glucuronate biosynthetic process
Pseudomonas aeruginosa PAO1, Gene Ontology annotations

The chemical reactions and pathways resulting in the formation of UDP-glucuronate, a substance composed of glucuronic acid in glycosidic linkage with uridine diphosphate.

Identifier: GO:0006065
Synonyms: UDP-glucuronate anabolism; UDP-glucuronate biosynthesis; UDP-glucuronate formation; UDP-glucuronate synthesis
Parent terms: is a nucleotide-sugar biosynthetic process; is a carboxylic acid biosynthetic process; is a UDP-glucuronate metabolic process
Aspect: biological process
Evidence codes: EXP inferred from experiment; IBA biological aspect of ancestor; IEA electronic annotation

Genes annotated directly (5):
- PA2022 (UDP-glucose 6-dehydrogenase): involved in, IEA
- PA3559 (nucleotide sugar dehydrogenase): involved in, IEA
- wbpB (UDP-N-acetyl-2-amino-2-deoxy-D-glucuronate oxidase): involved in, EXP PMID:18621892
- wbpD (UDP-2-acetamido-3-amino-2,3-dideoxy-D-glucuronate N-acetyltransferase): involved in, EXP PMID:16102001; IBA
- wbpE (UDP-2-acetamido-2-deoxy-3-oxo-D-glucuronate aminotransferase): involved in, EXP PMID:19282284
